KCNK7 (Homo sapiens): relations recorded in MSigDB transcription factor motif sets

KCNK7 has its expression controlled by ATF3; MYB; SREBF1.